Organism: Macaca mulatta
Source: Gene Ontology annotations
Aspect: molecular function
Evidence codes: IBA biological aspect of ancestor; IEA electronic annotation

Genes annotated directly (1):
- DMGDH: enables, IBA; IEA

GO term: dimethylglycine dehydrogenase activity
Catalysis of the reaction: N,N-dimethylglycine + electron-transfer flavoprotein + H2O = sarcosine + formaldehyde + reduced electron-transfer flavoprotein.
Identifier: GO:0047865
Parent terms: is a oxidoreductase activity, acting on the CH-NH group of donors, flavin as acceptor
